# Ehrlich tumor carcinoma

Organism: Homo sapiens
Source: Rat Genome Database disease ontology annotations
Evidence codes: EXP inferred from experiment; ISO sequence orthology

A transplantable, poorly differentiated malignant tumor which appeared originally as a spontaneous breast carcinoma in a mouse. It grows in both solid and ascitic forms.

Genes annotated directly (3):
- CD40 (CD40 molecule): treatment, ISO PMID:19269163
- CD40LG (CD40 ligand): treatment, ISO PMID:19269163
- CEACAM20 (CEA cell adhesion molecule 20): EXP from CTD PMID:34605108

Identifier: DOID:5050
Synonyms: Ehrlich's tumor; Ehrlich's tumour; Ehrlich Ascites Tumor; Ehrlich tumour carcinoma
Parent terms: is a carcinoma; is a breast carcinoma; is a Experimental Neoplasms
